Organism: Mus musculus
Source: Gene Ontology annotations
Aspect: molecular function
Evidence codes: IEA electronic annotation

Genes annotated directly (2):
- Smarca5 (SNF2 related chromatin remodeling ATPase 5): enables, IEA
- Rsf1 (remodeling and spacing factor 1): enables, IEA

Further genes annotated to more specific terms (4):
- Smarca1 (SNF2 related chromatin remodeling ATPase 1)
- Smarca2 (SWI/SNF related BAF chromatin remodeling complex subunit ATPase 2)
- Smarca4 (SWI/SNF related, matrix associated, actin dependent regulator of chromatin, subfamily a, member 4)
- Smarcad1 (SNF2 related chromatin remodeling ATPase with DExD box 1)

GO term: histone octamer slider activity
A chromatin remodeler activity that slides core histone octamers along chromosomal DNA.
Identifier: GO:0140751
Synonyms: histone octamer sliding activity
Parent terms: is a ATP-dependent chromatin remodeler activity
Child terms with annotated genes: nucleosome array spacer activity (5)
